QUININE
Homo sapiens, Harmonizome dataset DGIdb Drug Targets 2026

A cinchona alkaloid that is cinchonidine in which the hydrogen at the 6-position of the quinoline ring is substituted by methoxy. (Chemical Entities of Biological Interest Ontology, CHEBI_15854)

Link: https://dgidb.org/results?searchType=drug&searchTerms=QUININE
Set type: drug
Association: protein-drug associations by data aggregation and curation
Measurement: association by data aggregation

Genes (9):
TAS2R40, COP1, CYP3A7, SLC29A4, KCNB2, IL2, TAS2R14, G6PD, CYP2D6
